Gene set: BCLAF1
Species: Homo sapiens
Database: Enrichr library Transcription Factor PPIs
Set type: proteins that physically interact with the named protein or belong to its complex

Genes (54):
- ARRB1 (arrestin beta 1)
- ARRB2 (arrestin beta 2)
- BARD1 (BRCA1 associated RING domain 1)
- BCL2 (BCL2 apoptosis regulator)
- BCL2L1 (BCL2 like 1)
- CAND1 (cullin associated and neddylation dissociated 1)
- CBX8 (chromobox 8)
- CDC6 (cell division cycle 6)
- CDK1 (cyclin dependent kinase 1)
- CDK2 (cyclin dependent kinase 2)
- CDK9 (cyclin dependent kinase 9)
- CHD1 (chromodomain helicase DNA binding protein 1)
- CLK1 (CDC like kinase 1)
- CSNK2A1 (casein kinase 2 alpha 1)
- CUL3 (cullin 3)
- DMRT2 (doublesex and mab-3 related transcription factor 2)
- EGFR (epidermal growth factor receptor)
- EIF4A3 (eukaryotic translation initiation factor 4A3)
- EMD (emerin)
- ERH (ERH mRNA splicing and mitosis factor)
- ESR1 (estrogen receptor 1)
- ESR2 (estrogen receptor 2)
- FOXP3 (forkhead box P3)
- GRB2 (growth factor receptor bound protein 2)
- GRK5 (G protein-coupled receptor kinase 5)
- GSK3B (glycogen synthase kinase 3 beta)
- HDAC1 (histone deacetylase 1)
- JARID2 (jumonji and AT-rich interaction domain containing 2)
- LEMD3 (LEM domain containing 3)
- MAD2L1 (mitotic arrest deficient 2 like 1)
- MAGOH (mago homolog, exon junction complex subunit)
- MAPK8 (mitogen-activated protein kinase 8)
- PAXIP1 (PAX interacting protein 1)
- PCLAF (PCNA clamp associated factor)
- PIN1 (peptidylprolyl cis/trans isomerase, NIMA-interacting 1)
- PNN (pinin, desmosome associated protein)
- PRKACA (protein kinase cAMP-activated catalytic subunit alpha)
- PRKCB (protein kinase C beta)
- PRKCD (protein kinase C delta)
- RNPS1 (RNA binding protein with serine rich domain 1)
- RPS6KA3 (ribosomal protein S6 kinase A3)
- SFPQ (splicing factor proline and glutamine rich)
- SLC25A4 (solute carrier family 25 member 4)
- SMURF1 (SMAD specific E3 ubiquitin protein ligase 1)
- SNIP1 (Smad nuclear interacting protein 1)
- SNW1 (SNW domain containing 1)
- SOCS1 (suppressor of cytokine signaling 1)
- SRC (SRC proto-oncogene, non-receptor tyrosine kinase)
- SRRM1 (serine and arginine repetitive matrix 1)
- SUMO2 (small ubiquitin like modifier 2)
- THRAP3 (thyroid hormone receptor associated protein 3)
- TIPIN (TIMELESS interacting protein)
- VCP (valosin containing protein)
- YWHAG (tyrosine 3-monooxygenase/tryptophan 5-monooxygenase activation protein gamma)
